# secretory vesicle

Organism: Xenopus tropicalis
Source: Gene Ontology annotations
Aspect: cellular component
Evidence codes: IBA biological aspect of ancestor; IEA electronic annotation

A cytoplasmic, membrane bound vesicle that is capable of fusing to the plasma membrane to release its contents into the extracellular space.

Genes annotated directly (4):
- rab10 (RAB10, member RAS oncogene family): is active in, IBA
- baiap3 (BAI1-associated protein 3): is active in, IBA
- rab10l (RAB10, member RAS oncogene family like): is active in, IBA
- pomgnt1 (protein O-linked mannose N-acetylglucosaminyltransferase 1 (beta 1,2-)): is active in, IEA

Genes annotated directly: located in, IEA (7):
app atp8a1 dmxl1 dmxl2 ncstn stx7 syt7

Further genes annotated to more specific terms (208):
accsl2, acrbp, acrbpl, acrbpl.2, acrbpl.3, amph, anxa4, ap2m1, astl2a, astl2b, astl2c, astl2d, astl2d.2, astl2d.3, astl2d.4, astl2d.5, astl2f, astl2g, astl3a, astl3a.3, astl3b.4, atp6ap2, atp6v0a1, atp6v0c, atp6v1b2,
atp6v1g1, atp6v1g2, atp6v1g3, avp, bdnf, bin1, borcs5, calr, calr3, ccer2, cdk16, chga, chgb, clcn3, clcn4, clcn5, clta, cltb, clu, cops4, cops5, ctsd, cyb561, dbh, dld,
dnajc5, dnm1, dnm1l, doc2a, dtnbp1, ebag9, enkur, gal, golga1, hexb, ica1, ift20, iqub, itpr1, itpr2, itpr3, lamp5, LOC100127766, LOC100486017, LOC100486361, LOC100496796, LOC100497338, LOC101732756, LOC105945848, LOC613063,
mctp1, mctp2, morn3, moxd1, myh9, ngf, ntf4, otof, oxt, pcsk1, pdyn, penk, phaf1, picalm, picalml, pick1, pnlip, ppip5k1, ptprd, ptprn, ptprn2, rab11fip5, rab12, rab13, rab14,
rab23, rab27a, rab27b, rab2a, rab2b, rab37, rab3b, rab3c, rab3d, rab40b, rab40c, rab4b, rab8a, rab8b, rabac1, racgap1, rogdi, rph3a, scamp5, scg2, scg3, scg5, scnn1a, sema4c, septin4,
septin5, septin5.2, septin8, slc17a5, slc17a6, slc17a7, slc17a8, slc17a9, slc18a1, slc18a1.3, slc18a1.4, slc18a1.5, slc18a1.7, slc18a1.8, slc18a2, slc30a2, slc30a3, slc30a5, slc30a8, slc32a1, slc6a17, slc9b2, snap91, snapin, snca,
spaca9, spam1, stau1, ston1, stx12, stx1a, stxbp1, stxbp2, stxbp3, sv2a, sv2b, sv2c, svop, sycn, sycn.3, syn1, syn2, syn3, syndig1, syngr3, syngr4, synpr, syp, sypl1, sypl2,
syt1, syt10, syt11, syt12, syt13, syt15, syt17, syt2, syt3, syt4, syt5, syt6, syt8, syt9, sytl1, sytl2, sytl4, sytl5, tll1, tll2l, tmem163, tmem230, tmprss4, trh, trim36,
trim9, tsnare1, unc13a, unc13b, unc13c, unc13d, vamp8, zpbp2

Identifier: GO:0099503
Parent terms: is a cytoplasmic vesicle
Child terms with annotated genes: secretory granule (96); exocytic vesicle (124)
